PCDHGC4 (Homo sapiens): relations recorded in curated interaction databases

PCDHGC4 interacts with ABCB10 (BioGRID) [PMID 33961781]; ABCC10 (BioGRID) [PMID 33961781]; ABCD4 (BioGRID) [PMID 33961781]; ABHD6 (BioGRID) [PMID 33961781]; AREL1 (BioGRID) [PMID 33961781]; ATP13A1 (BioGRID) [PMID 33961781]; ATP13A2 (BioGRID) [PMID 33961781]; C1orf43 (BioGRID) [PMID 33961781]; C2CD2L (BioGRID) [PMID 33961781]; CBX6 (BioGRID) [PMID 33961781]; CCDC115 (BioGRID) [PMID 33961781]; CHRNB4 (BioGRID) [PMID 33961781]; CISD2 (BioGRID) [PMID 33961781]; CLCN7 (BioGRID) [PMID 33961781]; CYB5R1 (BioGRID) [PMID 33961781]; CYP2S1 (BioGRID) [PMID 33961781]; CYP51A1 (BioGRID) [PMID 33961781]; DAGLB (BioGRID) [PMID 33961781]; DHRS7 (BioGRID) [PMID 33961781]; ENTREP3 (BioGRID) [PMID 33961781]; EPHX1 (BioGRID) [PMID 33961781]; FAM131B (BioGRID) [PMID 33961781]; HMGCR (BioGRID) [PMID 33961781]; HSPA5 (BioGRID) [PMID 33961781]; KCNT2 (BioGRID) [PMID 33961781].
PCDHGC4 interacts with LPCAT4 (BioGRID) [PMID 33961781]; LSR (BioGRID) [PMID 33961781]; MTARC1 (BioGRID) [PMID 33961781]; NDC1 (BioGRID) [PMID 33961781]; NETO2 (BioGRID) [PMID 33961781]; OSBP (BioGRID) [PMID 33961781]; PCDHA3 (IntAct/BioGRID) [PMID 28514442]; PCDHGB1 (IntAct/BioGRID) [PMID 28514442, 33961781]; PDE3B (BioGRID) [PMID 33961781]; PDZD8 (BioGRID) [PMID 33961781]; PIGH (BioGRID) [PMID 33961781]; PNPLA6 (BioGRID) [PMID 33961781]; POM121 (BioGRID) [PMID 33961781]; POM121C (BioGRID) [PMID 33961781]; RAD54L2 (BioGRID) [PMID 33961781]; RELT (BioGRID) [PMID 33961781]; RETSAT (BioGRID) [PMID 33961781]; RNF130 (BioGRID) [PMID 33961781]; RPL23 (BioGRID) [PMID 33961781]; RPL7A (BioGRID) [PMID 33961781]; RYK (BioGRID) [PMID 33961781]; SC5D (BioGRID) [PMID 33961781]; SLC12A4 (BioGRID) [PMID 33961781]; SLC12A6 (BioGRID) [PMID 33961781]; SLC27A6 (BioGRID) [PMID 33961781].
PCDHGC4 interacts with SLITRK6 (BioGRID) [PMID 33961781]; SMPD2 (BioGRID) [PMID 33961781]; SNX14 (BioGRID) [PMID 33961781]; SPSB4 (BioGRID) [PMID 33961781]; SPTLC2 (BioGRID) [PMID 33961781]; SQLE (BioGRID) [PMID 33961781]; SREBF2 (BioGRID) [PMID 33961781]; SRPRA (BioGRID) [PMID 33961781]; ST7L (BioGRID) [PMID 33961781]; STARD3 (BioGRID) [PMID 33961781]; TAF6L (BioGRID) [PMID 33961781]; TAF9B (BioGRID) [PMID 33961781]; TBL2 (BioGRID) [PMID 33961781]; TEX264 (BioGRID) [PMID 33961781]; TMEM30B (IntAct/BioGRID) [PMID 28514442, 33961781]; TMEM63B (BioGRID) [PMID 33961781]; TMEM97 (BioGRID) [PMID 33961781]; TYW1 (BioGRID) [PMID 33961781]; VANGL2 (BioGRID) [PMID 33961781]; ZDHHC18 (BioGRID) [PMID 33961781]; ZDHHC9 (BioGRID) [PMID 33961781].